# Seckel syndrome 10

Organism: Mus musculus
Source: Alliance of Genome Resources disease annotations
Evidence codes: IEA electronic annotation

A Seckel syndrome that has material basis in compound heterozygous mutation in the NSMCE2 gene on chromosome 8q24.

Associated genes (1):
- Nsmce2 (NSE2/MMS21 homolog, SMC5-SMC6 complex SUMO ligase): implicated via orthology, IEA based on NSMCE2 (Hsa)

Identifier: DOID:0070008
Synonyms: NSMCE2-RELATED CONDITION; SCKL10
Parent terms: is a Seckel syndrome
